Organism: Xenopus laevis
Source: Gene Ontology annotations
Aspect: biological process
Further genes annotated only to more specific terms: 1622
Evidence codes: TAS traceable author statement

Genes annotated directly (1):
- mcidas.S (multiciliate differentiation and DNA synthesis associated cell cycle protein S homeolog): acts upstream of or within, TAS PMID:22231168

GO term: regulation of RNA biosynthetic process
Any process that modulates the frequency, rate or extent of RNA biosynthetic process.
Identifier: GO:2001141
Synonyms: regulation of RNA anabolism; regulation of RNA biosynthesis; regulation of RNA formation; regulation of RNA synthesis
Parent terms: is a regulation of macromolecule biosynthetic process; is a regulation of RNA metabolic process
Regulates: regulates RNA biosynthetic process
Child terms with annotated genes: regulation of DNA-templated transcription (1623); regulation of termination of DNA-templated transcription (1); negative regulation of RNA biosynthetic process (287); positive regulation of RNA biosynthetic process (354)
